TRAF6 Mediated Induction of proinflammatory cytokines
Homo sapiens, Harmonizome dataset Reactome Pathways 2014

Link: http://www.reactome.org/PathwayBrowser/#/R-HSA-168180
Set type: pathway

Genes (75):
AGER APP ATF1 ATF2 CDK1 CHUK CREB1 DHX9 DUSP3 DUSP4 DUSP6 DUSP7 ELK1 FOS HMGB1 IKBKB IKBKG IL6 IL6R IL6ST IRAK1 IRAK2 JAK1 JAK2 JUN
MAP2K1 MAP2K2 MAP2K3 MAP2K4 MAP2K6 MAP2K7 MAP3K7 MAPK1 MAPK10 MAPK11 MAPK14 MAPK3 MAPK7 MAPK8 MAPK9 MAPKAPK2 MAPKAPK3 MEF2A MEF2C MYD88 NFKB1 NFKB2 NFKBIA NFKBIB NOD1
NOD2 PPP2CA PPP2CB PPP2R1A PPP2R1B PPP2R5D PTPN11 RELA RIPK2 RPS27A RPS6KA1 RPS6KA2 RPS6KA3 RPS6KA5 S100A12 S100B SAA1 TAB1 TAB2 TAB3 TRAF6 TYK2 UBA52 UBB UBC
